Microcytic anemia
Homo sapiens, Human Phenotype Ontology gene annotations

A kind of anemia in which the volume of the red blood cells is reduced.

Identifier: HP:0001935
Synonyms: Microcytic anaemia
Parent terms: is a Anemia of inadequate production
Child terms with annotated genes: Hypochromic microcytic anemia (26); Normochromic microcytic anemia (1)

Genes with this phenotype in their diseases (32):
- HBD (hemoglobin subunit delta): Delta-beta-thalassemia (ORPHA:231237, very frequent)
- HBA1 (hemoglobin subunit alpha 1): Alpha-thalassemia-intellectual disability syndrome linked to chromosome 16 (ORPHA:98791, very frequent)
- SUCLA2 (succinate-CoA ligase ADP-forming subunit beta): mitochondrial DNA depletion syndrome, encephalomyopathic form with methylmalonic aciduria (OMIM:612073, 2/2)
- FARSA (phenylalanyl-tRNA synthetase subunit alpha): Rajab interstitial lung disease with brain calcifications 2 (OMIM:619013, 1/1)
- LPIN2 (lipin 2): Majeed syndrome (OMIM:609628, 1/2)
- CAT (catalase): Acatalasemia (ORPHA:926, occasional)
- TEK (TEK receptor tyrosine kinase): Blue rubber bleb nevus syndrome (ORPHA:1059, occasional)
- FDX2 (ferredoxin 2): mitochondrial myopathy, episodic, with optic atrophy and reversible leukoencephalopathy (OMIM:251900, very rare)
- SLC37A4 (solute carrier family 37 member 4): congenital disorder of glycosylation, type IIw (OMIM:619525, 1/1)
- PIK3CA (phosphatidylinositol-4,5-bisphosphate 3-kinase catalytic subunit alpha): Capillary-lymphatic-venous malformation with segmental distribution (ORPHA:90308, occasional)
- SRD5A3 (steroid 5 alpha-reductase 3): SRD5A3-CDG (ORPHA:324737, frequent); SRD5A3-congenital disorder of glycosylation (OMIM:612379, 5/7)
- TKFC (triokinase and FMN cyclase): triokinase and FMN cyclase deficiency syndrome (OMIM:618805)
- HBA2 (hemoglobin subunit alpha 2): Alpha-thalassemia-intellectual disability syndrome linked to chromosome 16 (ORPHA:98791, very frequent)
- IL6ST (interleukin 6 cytokine family signal transducer): immunodeficiency 94 with autoinflammation and dysmorphic facies (OMIM:619750, 1/1)
- SLC25A21 (solute carrier family 25 member 21): mitochondrial DNA depletion syndrome 18 (OMIM:618811, 1/1)
- PSTPIP1 (proline-serine-threonine phosphatase interacting protein 1): pyogenic arthritis-pyoderma gangrenosum-acne syndrome (OMIM:604416, 1/1)
- PUS1 (pseudouridine synthase 1): myopathy, lactic acidosis, and sideroblastic anemia 1 (OMIM:600462)
- WAS (WASP actin nucleation promoting factor): Wiskott-Aldrich syndrome (ORPHA:906, frequent)
- IRX5 (iroquois homeobox 5): craniofacial dysplasia - osteopenia syndrome (OMIM:611174, 4/4)
- AGGF1 (angiogenic factor with G-patch and FHA domains 1): Capillary-lymphatic-venous malformation with segmental distribution (ORPHA:90308, occasional)
- HBG1 (hemoglobin subunit gamma 1): Delta-beta-thalassemia (ORPHA:231237, very frequent)
- SLC35C1 (solute carrier family 35 member C1): Leukocyte adhesion deficiency type II (ORPHA:99843, frequent)
- SLC29A3 (solute carrier family 29 member 3): H syndrome (ORPHA:168569, occasional)
- TBK1 (TANK binding kinase 1): autoinflammation with arthritis and vasculitis (OMIM:620880, 3/4)
- IREB2 (iron responsive element binding protein 2): neurodegeneration, early-onset, with choreoathetoid movements and microcytic anemia (OMIM:618451, 1/1)
- FECH (ferrochelatase): Autosomal erythropoietic protoporphyria (ORPHA:79278, occasional)
- RIPK1 (receptor interacting serine/threonine kinase 1): autoinflammation with episodic fever and lymphadenopathy (OMIM:618852, 5/5)
- SLC25A10 (solute carrier family 25 member 10): mitochondrial DNA depletion syndrome 19 (OMIM:618972, 1/1)
- HBB (hemoglobin subunit beta): Sickle cell anemia (ORPHA:232, very rare); dominant beta-thalassemia (OMIM:603902, 1/1); Delta-beta-thalassemia (ORPHA:231237, very frequent); 1 more
- PSMB8 (proteasome 20S subunit beta 8): proteasome-associated autoinflammatory syndrome 1 (OMIM:256040, 3/12)
- SMPD1 (sphingomyelin phosphodiesterase 1): Niemann-Pick disease type A (OMIM:257200)
- ATRX (ATRX chromatin remodeler): Alpha-thalassemia-myelodysplastic syndrome (ORPHA:231401, very frequent)

Further genes annotated to more specific terms (20):
ABCB7, ALAS2, BCL11A, C2orf69, CARD10, CP, DNAJC19, GeneID:109580095, HBG2, HSCB, KARS1, KLF1, LAMA3, OSTM1, SHPK, SLC11A2, STEAP3, TAFAZZIN, TMPRSS6, TRNT1
